# MEZLOCILLIN

Organism: Homo sapiens
Source: Probes & Drugs

Targets (9):
- DACA: inhibitor; drug target
- DACB: inhibitor; drug target
- DACC: inhibitor; drug target
- FTSI: binding agent
- MRCA: inhibitor; drug target
- MRCB: inhibitor; drug target
- MRDA: inhibitor
- PBP3: inhibitor
- PBPA: inhibitor
